microRNA set: negative regulation of innate immune response (GO:0045824)
Species: Arabidopsis thaliana
Database: miEAA, GO Annotations indirect mature

microRNAs (1):
ath-miR172b-3p
